Organism: Homo sapiens
Source: Enrichr library Azimuth 2023
Set type: marker genes of a cell type
Resource: https://azimuth.hubmapconsortium.org/

Genes (9):
- ANKRD34B (ankyrin repeat domain 34B)
- MYBPC1 (myosin binding protein C1)
- CPED1 (cadherin like and PC-esterase domain containing 1)
- MEPE (matrix extracellular phosphoglycoprotein)
- PCDH9 (protocadherin 9)
- PVALB (parvalbumin)
- GALNTL6 (polypeptide N-acetylgalactosaminyltransferase like 6)
- MCTP1 (multiple C2 and transmembrane domain containing 1)
- PRKG1 (protein kinase cGMP-dependent 1)

Set: Motor Cortex-cluster-PVALB+ MEPE+ Layer 5-6 GABAergic Neuron
